# site of polarized growth

Organism: Gallus gallus
Source: Gene Ontology annotations
Aspect: cellular component
Evidence codes: IBA biological aspect of ancestor

Any part of a cell where non-isotropic growth takes place.

Genes annotated directly: is active in, IBA (5):
- CTTN (cortactin)
- DBN1 (drebrin 1)
- DBNL (drebrin like)
- HCLS1 (hematopoietic cell-specific Lyn substrate 1)
- LOC107056280 (drebrin-like)

Further genes annotated to more specific terms (77):
NRP1, DSCAM, ELAVL4, MAP3K12, BASP1, MYO9A, NGFR, COPA, FGF13, GDPD5, CRTAC1, MYH10, TUBB3, DCTN2, LRIG2, LAMP5, LOC417192, DVL1, CDK5R2, LRRK2, CDK5, KIF21A, LIMK1, TENM2, CD2AP,
FRMD7, OTX2, WDR47, OLFM1, SHTN1, EN2, WHRN, APBB1, GPM6A, TRPV2, INPP5J, STMN2, TWF2, CDK5R1, ZNF804A, PALLD, PTPRD, CIB1, THY1, ZPR1, DTNBP1, IGF2BP1, EXOC8, EXOC4, FLRT3,
SYAP1, MYO10L, SETX, COBL, PTPRS, UNC5C, TOR1A, LRRTM1, C9orf72, HSP90AB1, FMR1, EXOC7, EPS8, CBARP, FKBP15, ZFYVE27, PSEN1, EXOC3, APP, DPYSL3, MAPK8IP3, KIF21B, GAP43, COPG2, SMN,
ABITRAM, L1CAM

Identifier: GO:0030427
Parent terms: is a cellular anatomical structure
Child terms with annotated genes: growth cone (79)
